# MP_ABNORMAL_COSTOVERTEBRAL_JOINT_MORPHOLOGY

Organism: Mus musculus
Source: MSigDB 2026.2.Mm, Mammalian Phenotype Ontology

any anomaly in the normal joining of the ribs to the vertebral column, these connections are made by costovertebral ligaments between the head of the rib and the body of the thoracic vertebra

Members (14):
Vangl2 Uncx Ift140 Col4a2 Psen1 Cir1 Pax1 Chtop Acvr1 Brd2 Mbtd1 Tcf15 Lfng 4933434E20Rik

Exact source: MP:0008149
